# liver morphogenesis

Organism: Rattus norvegicus
Source: Gene Ontology annotations
Aspect: biological process
Evidence codes: ISO sequence orthology

The process in which the anatomical structures of the liver are generated and organized.

Genes annotated directly: acts upstream of or within, ISO (4):
- Lipa (lipase A, lysosomal acid type)
- Cul3 (cullin 3)
- Notch2 (notch receptor 2)
- Tet2 (tet methylcytosine dioxygenase 2)

Identifier: GO:0072576
Parent terms: is a gland morphogenesis; part of liver development
